GO term: microtubule plus-end directed mitotic chromosome migration
Species: Candida parapsilosis CDC317
Database: Gene Ontology annotations
Description: The cell cycle process in which chromosomes that are laterally attached to one or more mitotic spindle microtubules migrate towards the spindle equator via plus-end-directed movement along the microtubules. This process is part of mitotic metaphase plate congression.
Identifier: GO:0099606
Synonyms: plus-end directed chromosome gliding
Parent terms: is a microtubule-based movement; is a chromosome localization; is a establishment of localization in cell; is a establishment of organelle localization; is a mitotic cell cycle process; part of mitotic metaphase chromosome alignment
Aspect: biological process
Evidence codes: IEA electronic annotation

Genes annotated directly (1):
- CPAR2_201680 (coiled-coil domain-containing protein): acts upstream of or within, IEA
